Radical SAM
Homo sapiens, Harmonizome dataset InterPro Predicted Protein Domain Annotations

Link: https://www.ebi.ac.uk/interpro/entry/IPR007197
Set type: protein domain
Association: protein-protein domain associations by sequence similarity to domain signatures
Measurement: association by computational motif search

Genes (9):
- CDK5RAP1 (CDK5RAP1 mitochondrial tRNA methylthiotransferase)
- CDKAL1 (CDKAL1 threonylcarbamoyladenosine tRNA methylthiotransferase)
- ELP3 (elongator acetyltransferase complex subunit 3)
- LIAS (lipoic acid synthetase)
- MOCS1 (molybdenum cofactor synthesis 1)
- RSAD1 (radical S-adenosyl methionine domain containing 1)
- RSAD2 (radical S-adenosyl methionine domain containing 2)
- TYW1 (tRNA-yW synthesizing protein 1 homolog)
- TYW1B (tRNA-yW synthesizing protein 1 homolog B)
